WP_FATTY_ACID_AND_LIPOPROTEIN_TRANSPORT_IN_HEPATOCYTES
Homo sapiens, MSigDB 2026.2.Hs, WikiPathways

Fatty acid and lipoprotein transport in hepatocytes

Exact source: WP5323

Members (35):
- SOAT1 (sterol O-acyltransferase 1)
- STARD3 (StAR related lipid transfer domain containing 3)
- PCSK9 (proprotein convertase subtilisin/kexin type 9)
- APOB (apolipoprotein B)
- ACSL6 (acyl-CoA synthetase long chain family member 6)
- APOA4 (apolipoprotein A4)
- OSBPL5 (oxysterol binding protein like 5)
- ABCA1 (ATP binding cassette subfamily A member 1)
- APOC2 (apolipoprotein C2)
- VDAC1 (voltage dependent anion channel 1)
- LRP1 (LDL receptor related protein 1)
- SLC27A2 (solute carrier family 27 member 2)
- NPC2 (NPC intracellular cholesterol transporter 2)
- APOE (apolipoprotein E)
- FABP2 (fatty acid binding protein 2)
- APOC1 (apolipoprotein C1)
- LDLR (low density lipoprotein receptor)
- FABP4 (fatty acid binding protein 4)
- ACSL1 (acyl-CoA synthetase long chain family member 1)
- SLC27A4 (solute carrier family 27 member 4)
- FABP3 (fatty acid binding protein 3)
- ACSL3 (acyl-CoA synthetase long chain family member 3)
- SCARB1 (scavenger receptor class B member 1)
- SLC27A3 (solute carrier family 27 member 3)
- STAR (steroidogenic acute regulatory protein)
- SLC27A1 (solute carrier family 27 member 1)
- SOAT2 (sterol O-acyltransferase 2)
- ACSL5 (acyl-CoA synthetase long chain family member 5)
- LPA (lipoprotein(a))
- DBI (diazepam binding inhibitor, acyl-CoA binding protein)
- FABP1 (fatty acid binding protein 1)
- LDLRAP1 (low density lipoprotein receptor adaptor protein 1)
- MYLIP (myosin regulatory light chain interacting protein)
- LIPA (lipase A, lysosomal acid type)
- SORT1 (sortilin 1)
